Organism: Homo sapiens
Source: Enrichr library Rummagene transcription factors
Set type: gene sets mined from supplementary tables of open-access papers
Resource: https://rummagene.com/

Genes (159):
ERC2, MSRB3, RPS24, TGFB2, RASSF9, SGMS1, ISX, RAB17, MGST2, LYPD6B, TBX5, FGFR1, NFATC2, DLGAP4, ZFYVE21, PRPF18, XYLT1, GRM3, IFNB1, ALX4, SDK2, TNS1, RAD23B, TRIQK, PYROXD2,
ANGPTL7, PDE8A, SOX2, NGRN, BAMBI, FGGY, PHACTR2, SCFD2, TCF19, ANO2, DAB1, PIN4, FGF10, SHROOM3, SEC61B, TIAM2, REG3A, KANK1, SESTD1, MAN1A1, BBS9, SCAMP1, TFAP2D, ECT2, REG3G,
SLC25A28, ATG5, RNF144A, TENM4, TSSK1B, CLXN, ARB2A, LBH, NAT10, TMPRSS5, EPRS1, AFF3, BCAS3, HSD17B7, EPYC, ALDH5A1, SLX4IP, ARPP21, RBM20, SCUBE3, MYO1B, CD83, PAPPA2, AAGAB, ZFAT,
ITGB5, CCBE1, NUDT7, LRIG3, CTTNBP2, NTRK2, TBX18, GRAP, PRKCB, PUM3, MED21, SATB1, DOCK1, GPR158, NELL2, DEFB136, ISL1, SLIT3, GLIS1, CXCL12, GPR37, BASP1, BMP2, P3H2, MACROH2A1,
NTM, MREG, GMNN, HAS2, STIM1, NRP1, MATN2, PCNX2, DBX1, TOP2B, LMX1A, AQP4, SH3KBP1, CRIM1, ATP11A, NUDT4, VAPA, DPCD, MSH6, TSSK1A, CLEC2L, DOCK9, COX17, GLI3, FEZF2,
CDK15, GPR19, GRAPL, MEGF11, FBXW7, SPRY2, ARHGAP42, FILIP1L, SH3BGRL2, ACTRT3, RNF125, NPR3, ZDHHC8, RIMS3, ADAMTS7, TSPAN7, HYDIN, EXOC4, KLF6, NRG1, NFATC1, ITGA9, PLEKHM3, PAN3, NKX2-6,
COMMD10, GCSAM, NSG2, USP6NL, PALM2AKAP2, ARHGEF28, PLXNA4, CACNB2, SMYD3

Gene list: PMC5770158-elife-31706-supp3.xls-ISL1 Target regions-Nearest Gene 2 ISL1
Study: PMC5770158
